# immp2l

Organism: Danio rerio
Source: FishEnrichr library GO Biological Process 2018
Set type: genes annotated to a Gene Ontology biological process

Genes (39):
- psmg2 (proteasome (prosome, macropain) assembly chaperone 2)
- cltca (clathrin, heavy chain a (Hc))
- adrm1 (ADRM1 26S proteasome ubiquitin receptor)
- zgc:63587 (zgc:63587)
- zgc:162239 (zgc:162239)
- si:ch211-161h7
- drc1 (dynein regulatory complex subunit 1 homolog (Chlamydomonas))
- dnajc28 (DnaJ heat shock protein family (Hsp40) member C28)
- elp2 (elongator acetyltransferase complex subunit 2)
- tbcc (tubulin folding cofactor C)
- eif4h (eukaryotic translation initiation factor 4h)
- septin7a (septin 7a)
- eif4bb (eukaryotic translation initiation factor 4Bb)
- zgc:172065 (zgc:172065)
- drc2 (dynein regulatory complex subunit 2)
- dnaaf19 (dynein axonemal assembly factor 19)
- cacnb1 (calcium voltage-gated channel auxiliary subunit beta 1)
- nup93 (nucleoporin 93)
- lonp1 (lon peptidase 1, mitochondrial)
- daw1 (dynein assembly factor with WD repeats 1)
- ahctf1 (AT-hook containing transcription factor 1)
- srp19 (signal recognition particle 19)
- psmd11b (proteasome 26S subunit, non-ATPase 11b)
- psmd11a (proteasome 26S subunit, non-ATPase 11a)
- septin5b (septin 5b)
- zgc:171695 (zgc:171695)
- si:dkey-187j14
- si:ch211-282j17
- cenpw (centromere protein W)
- LOC100005038 (uncharacterized LOC100005038)
- immp1l (inner mitochondrial membrane peptidase subunit 1)
- psmg1 (proteasome (prosome, macropain) assembly chaperone 1)
- ruvbl2 (RuvB-like AAA ATPase 2)
- mis12 (MIS12 kinetochore complex component)
- LOC100331508 (uncharacterized LOC100331508)
- cltcb (clathrin, heavy chain b (Hc))
- uvrag (UV radiation resistance associated gene)
- spag1a (sperm associated antigen 1a)
- nsg2 (neuronal vesicle trafficking associated 2)
